Gene list: PMC1994616__F1
Species: Homo sapiens
Database: Harmonizome dataset PFOCR Pathway Figure Associations 2023
Description: New molecularly targeted therapies for lung cancer (Pathway Figure Optical Character Recognition, )
Study: PMC1994616
Link: https://pfocr.wikipathways.org/figures/PMC1994616__F1.html
Set type: pathway

Genes (7):
BRAF, EGF, EGFR, HRAS, PDK1, PTEN, VEGFA
